# Macrophage Muscle CL:0000235

Organism: Mus musculus
Source: Enrichr library Tabula Muris
Set type: marker genes of a cell type
Resource: https://tabula-muris.ds.czbiohub.org/

Genes (74):
- Aif1 (allograft inflammatory factor 1)
- Alox5 (arachidonate 5-lipoxygenase)
- Alox5ap (arachidonate 5-lipoxygenase activating protein)
- C3ar1 (complement component 3a receptor 1)
- C5ar1 (complement component 5a receptor 1)
- Ccl24 (C-C motif chemokine ligand 24)
- Ccl3 (C-C motif chemokine ligand 3)
- Ccr1 (C-C motif chemokine receptor 1)
- Cd14 (CD14 antigen)
- Cd163 (CD163 antigen)
- Cd300a (CD300A molecule)
- Cd300lb (CD300 molecule like family member B)
- Cd300ld (CD300 molecule like family member d)
- Cd48 (CD48 antigen)
- Cd68 (CD68 antigen)
- Cd80 (CD80 antigen)
- Cd86 (CD86 antigen)
- Cfp (complement factor properdin)
- Clec4d (C-type lectin domain family 4, member d)
- Clec7a (C-type lectin domain family 7, member a)
- Csf2ra (colony stimulating factor 2 receptor, alpha, low-affinity (granulocyte-macrophage))
- Cybb (cytochrome b-245, beta polypeptide)
- Cyth4 (cytohesin 4)
- Dok2 (docking protein 2)
- Dpep2 (dipeptidase 2)
- Ebi3 (Epstein-Barr virus induced gene 3)
- F13a1 (coagulation factor XIII, A1 subunit)
- Fcer1g (Fc receptor, IgE, high affinity I, gamma polypeptide)
- Fcgr2b (Fc receptor, IgG, low affinity IIb)
- Folr2 (folate receptor beta)
- Fxyd2 (FXYD domain-containing ion transport regulator 2)
- Gas2l3 (growth arrest-specific 2 like 3)
- Gmfg (glia maturation factor, gamma)
- Gpr35 (G protein-coupled receptor 35)
- Hck (Hck proto-oncogene, Src family tyrosine kinase)
- Hcls1 (hematopoietic cell specific Lyn substrate 1)
- Igsf6 (immunoglobulin superfamily, member 6)
- Il1rn (interleukin 1 receptor antagonist)
- Itgam (integrin alpha M)
- Itgb2 (integrin beta 2)
- Lcp2 (lymphocyte cytosolic protein 2)
- Lilra6 (leukocyte immunoglobulin-like receptor, subfamily A (with TM domain), member 6)
- Lilrb4a (leukocyte immunoglobulin-like receptor, subfamily B, member 4A)
- Lpxn (leupaxin)
- Lrrc25 (leucine rich repeat containing 25)
- Lst1 (leukocyte specific transcript 1)
- Mctp1 (multiple C2 domains, transmembrane 1)
- Mrc1 (mannose receptor, C type 1)
- Ms4a7 (membrane-spanning 4-domains, subfamily A, member 7)
- Msr1 (macrophage scavenger receptor 1)
- Ncf1 (neutrophil cytosolic factor 1)
- Ncf2 (neutrophil cytosolic factor 2)
- Nlrp3 (NLR family, pyrin domain containing 3)
- Pf4 (platelet factor 4)
- Pik3r5 (phosphoinositide-3-kinase regulatory subunit 5)
- Pirb (paired Ig-like receptor B)
- Pla2g7 (phospholipase A2, group VII (platelet-activating factor acetylhydrolase, plasma))
- Pld4 (phospholipase D family member 4)
- Plek (pleckstrin)
- Ptafr (platelet-activating factor receptor)
- Ptprc (protein tyrosine phosphatase receptor type C)
- Ptpro (protein tyrosine phosphatase receptor type O)
- Rbm47 (RNA binding motif protein 47)
- Rassf4 (Ras association (RalGDS/AF-6) domain family member 4)
- Sema4a (sema domain, immunoglobulin domain (Ig), transmembrane domain (TM) and short cytoplasmic domain, (semaphorin) 4A)
- Slamf7 (SLAM family member 7)
- Slamf9 (SLAM family member 9)
- Slc11a1 (solute carrier family 11 (proton-coupled divalent metal ion transporters), member 1)
- Slc15a3 (solute carrier family 15, member 3)
- Slc2a6 (solute carrier family 2 (facilitated glucose transporter), member 6)
- Snx20 (sorting nexin 20)
- Timd4 (T cell immunoglobulin and mucin domain containing 4)
- Tnip3 (TNFAIP3 interacting protein 3)
- Tyrobp (TYRO protein tyrosine kinase binding protein)
